Organism: Homo sapiens
Source: TargetScan Human 7.2
Method: predicted from conserved seed matches in 3' UTRs; 8mer sites are usually the strongest, then 7mer-m8 and 7mer-A1

Predicted targets whose best site is 7mer-a1 (119):
ROBO2 ENSG00000259171 TENT4B CAMK2B SHOC2 CLCN3 FZD4 PPARGC1B KPNA3 KCNJ3 NCAM2 ONECUT2 SLITRK3 GRIN3B SH3GLB2 CREB5 L3MBTL1 GRIA1 ABL2 MFSD6 ANK3 GBX2 CFL2 ZNF385D USP44
SLC12A2 HNRNPC GPATCH8 TTC14 POU3F2 TIMP4 ASB7 YWHAH TIFAB POU2F1 MRRF NIPBL SGIP1 CLK3 ZFHX3 RORB ZNF638 CCER1 YBX1 FAM216A SOCS5 FIGN FRYL LIN54 PALM2
MRPS25 PLPP3 QTMAN GRID1 RAB39B AKIRIN1 CAMK1D DRAXIN PIP5K1C MSH6 FUBP1 CHEK1 LMO4 PGRMC2 ATG14 G3BP2 USF2 SSBP2 LARP4B INSIG2 PSTPIP1 CHGA AGO3 NEXMIF PTPMT1
SCOC GDI2 CPM LIMD2 CCDC148 ZNF654 ATP8A1 NRG2 LCOR WWC1 FLRT3 NRG1 KCND2 SH3PXD2A SLC12A6 CHST11 TRAF3 ARFGEF1 IRF2BPL NOVA2 DCBLD2 PPP1CB AGO1 GMPPB ETS2
SH2D4B USP15 SNX2 SETD9 LRP8 OPCML ZBTB18 FOXP2 PRDM6 ATG12 ADGRL2 TGFBR2 DNAAF19 NSUN3 GLYR1 SHANK2 PLXNA1 KCNC2 RYR3

Predicted targets whose best site is 7mer-m8 (133):
ABI2 AC022784.3 ACTR1A AGAP9 ALKBH5 ALPL AMFR ANKIB1 ANO3 ARAP1 ARHGEF39 ARL5C ARMC8 ATXN1 B3GAT1 BCORL1 BMPER BMPR2 C4orf54 CACUL1 CASD1 CASP8 CASR CCDC180 CCDC88A
CDH7 CHRDL1 COL4A5 COLQ CPEB1 CPEB3 CSRNP3 CYP46A1 DAB2IP DDX5 DST DYNC1LI2 DYNLL1 EID1 EIF4E EIF4G1 ELOVL1 ESRRG EXT1 FAM76A FBXO45 FBXW2 FLNB FMNL3 GATA6
GLCE GPATCH2L GPC4 GPR75 GSPT1 GUCY1A2 H3-3B HACD2 HAPSTR1 HDIP1 HELLS HIPK3 IKZF3 IPMK KBTBD2 KCNH5 KDR KIF5C KLHDC8A LMO3 LYSET MAP3K12 MAP3K2 MAP3K4 MMS19
MYO9A MYT1L NFASC NGF NKD1 NTPCR NUAK1 ORC4 OTUB2 PDE7A PIK3CA PPP1R10 PPP2CA PPP3CB PRP4K PRRC2C PRRT2 PTEN PXDNL RAB11A RAB22A RAB35 RAB6A RAB8B RBFOX3
RCAN2 REEP5 RHOC RNF150 ROCK2 RPRM SATB1 SCN10A SEMA7A SH2B2 SLC25A51 SLC7A6OS SPRED1 SPRY3 TAFA1 TMCC1 TMEM178B TMEM260 TNPO2 TSPAN31 TTC9 UCKL1 USP25 VGLL4 VSNL1
VTA1 WNK1 WNK3 YTHDF2 ZBTB20 ZFR ZNF423 ZNF74

Predicted targets whose best site is 8mer (75):
- AAK1 (AP2 associated kinase 1)
- ABR (ABR activator of RhoGEF and GTPase)
- AC006486.1
- ADAMTS3 (ADAM metallopeptidase with thrombospondin type 1 motif 3)
- ADCY2 (adenylate cyclase 2)
- ADNP (activity dependent neuroprotector homeobox)
- AGFG1 (ArfGAP with FG repeats 1)
- ANP32A (acidic nuclear phosphoprotein 32 family member A)
- ARL1 (ARF like GTPase 1)
- ATRN (attractin)
- ATXN7L1 (ataxin 7 like 1)
- BBX (BBX high mobility group box domain containing)
- BCL7A (BAF chromatin remodeling complex subunit BCL7A)
- BHLHA9 (basic helix-loop-helix family member a9)
- BMPR1A (bone morphogenetic protein receptor type 1A)
- CAMK4 (calcium/calmodulin dependent protein kinase IV)
- CAPN6 (calpain 6)
- CCDC171 (coiled-coil domain containing 171)
- CCNJ (cyclin J)
- CHDH (choline dehydrogenase)
- CLCN2 (chloride voltage-gated channel 2)
- COL2A1 (collagen type II alpha 1 chain)
- CPLX1 (complexin 1)
- CPLX2 (complexin 2)
- CSMD3 (CUB and Sushi multiple domains 3)
- DIPK1A (divergent protein kinase domain 1A)
- EGFR (epidermal growth factor receptor)
- EIF4G3 (eukaryotic translation initiation factor 4 gamma 3)
- ELK3 (ETS transcription factor ELK3)
- FILIP1L (filamin A interacting protein 1 like)
- GEMIN6 (gem nuclear organelle associated protein 6)
- HNRNPR (heterogeneous nuclear ribonucleoprotein R)
- HS6ST3 (heparan sulfate 6-O-sulfotransferase 3)
- IGF2BP2 (insulin like growth factor 2 mRNA binding protein 2)
- IRS1 (insulin receptor substrate 1)
- KDM7A (lysine demethylase 7A)
- KLF6 (KLF transcription factor 6)
- KLF7 (KLF transcription factor 7)
- KPNA1 (karyopherin subunit alpha 1)
- LACC1 (laccase domain multifunctional purine nucleosidase 1)
- LRRC40 (leucine rich repeat containing 40)
- MAN1A1 (mannosidase alpha class 1A member 1)
- MGLL (monoglyceride lipase)
- MID1IP1 (MID1 interacting protein 1)
- MYT1 (myelin transcription factor 1)
- NFAT5 (nuclear factor of activated T cells 5)
- NFIA (nuclear factor I A)
- NHS (NHS actin remodeling regulator)
- NPTX1 (neuronal pentraxin 1)
- NUP50 (nucleoporin 50)
- OCRL (OCRL inositol polyphosphate-5-phosphatase)
- PALS2 (protein associated with LIN7 2, MAGUK p55 family member)
- PAX5 (paired box 5)
- PHAF1 (phagophore assembly factor 1)
- PLEKHG7 (pleckstrin homology and RhoGEF domain containing G7)
- PPP1R12A (protein phosphatase 1 regulatory subunit 12A)
- PRKAR1A (protein kinase cAMP-dependent type I regulatory subunit alpha)
- RPP14 (ribonuclease P/MRP subunit p14)
- RYR2 (ryanodine receptor 2)
- SFPQ (splicing factor proline and glutamine rich)
- SLC16A4 (solute carrier family 16 member 4)
- SLC35F1 (solute carrier family 35 member F1)
- SLC40A1 (solute carrier family 40 member 1)
- SMAD4 (SMAD family member 4)
- SMC1A (structural maintenance of chromosomes 1A)
- STEAP2 (STEAP2 metalloreductase)
- STK39 (serine/threonine kinase 39)
- TCP11L2 (t-complex 11 like 2)
- TP73 (tumor protein p73)
- UBR1 (ubiquitin protein ligase E3 component n-recognin 1)
- VPS13B (vacuolar protein sorting 13 homolog B)
- WEE1 (WEE1 G2 checkpoint kinase)
- ZFP36L1 (ZFP36 like 1 zinc finger CCCH-type)
- ZNF106 (zinc finger protein 106)
- ZNF354B (zinc finger protein 354B)

microRNA family: miR-455-3p.2
